# GOBP_L_ARGININE_TRANSMEMBRANE_TRANSPORT

Organism: Homo sapiens
Source: MSigDB 2026.2.Hs, GO biological process

L-arginine transmembrane transport

Members (17):
CLN3, SLC22A2, SLC25A15, SLC25A2, SLC25A29, SLC38A4, SLC38A9, SLC47A1, SLC66A1, SLC66A1LP, SLC7A1, SLC7A2, SLC7A3, SLC7A6, SLC7A7, SLC7A9, TMEM44

Exact source: GO:1903826
